Mitf (melanogenesis associated transcription factor)
Mus musculus, TFLink, small-scale evidence

Targets (29):
- Ostm1 (osteopetrosis associated transmembrane protein 1): chromatin immunoprecipitation assay, inferred by curator [GTRD, TRRUST]; PMID 17105730, 29087512, 27924024
- Sltm (SAFB-like, transcription modulator): inferred by curator [TRRUST]; PMID 17371876, 29087512
- Irf4 (interferon regulatory factor 4): inferred by curator [TRRUST]; PMID 29087512, 15226356
- Pmel (premelanosome protein): inferred by curator [TRRUST]; PMID 14643677, 29087512
- Sdc1 (syndecan 1): inferred by curator [TRRUST]; PMID 29087512, 15226356
- Gpr143 (G protein-coupled receptor 143): inferred by curator [TRRUST]; PMID 29087512, 15254223
- Fos (Fos proto-oncogene, AP-1 transcription factor subunit): inferred by curator [TRRUST]; PMID 14737107, 29087512
- Itga4 (integrin alpha 4): inferred by curator [TRRUST]; PMID 29087512, 23243277
- Trpm1 (transient receptor potential cation channel, subfamily M, member 1): inferred by curator [TRRUST]; PMID 29087512, 14744763
- Clcn7 (chloride channel, voltage-sensitive 7): chromatin immunoprecipitation assay, inferred by curator [GTRD, TRRUST]; PMID 17105730, 29087512, 27924024
- Dct (dopachrome tautomerase): inferred by curator [TRRUST]; PMID 14706856, 29087512
- Dkk3 (dickkopf WNT signaling pathway inhibitor 3): inferred by curator [TRRUST]; PMID 29087512, 22792072
- Fgf15 (fibroblast growth factor 15): inferred by curator [TRRUST]; PMID 29087512, 22792072
- Tbx2 (T-box 2): inferred by curator [TRRUST]; PMID 29087512, 10770922
- Slc2a2 (solute carrier family 2 (facilitated glucose transporter), member 2): inferred by curator [TRRUST]; PMID 23610061, 29087512
- Ngfr (nerve growth factor receptor (TNFR superfamily, member 16)): inferred by curator [TRRUST]; PMID 9326226, 29087512
- Tyr (tyrosinase): inferred by curator [ORegAnno, PAZAR, TRRUST]; PMID 8707852, 10587587, 26578589, 18971253, 9593634, 29087512
- Pik3r1 (phosphoinositide-3-kinase regulatory subunit 1): inferred by curator [TRRUST]; PMID 29087512, 21791431
- Met (met proto-oncogene, receptor tyrosine kinase): inferred by curator [TRRUST]; PMID 17371876, 29087512
- Tyrp1 (tyrosinase-related protein 1): inferred by curator [TRRUST]; PMID 29087512, 9593634
- Best1 (bestrophin 1): inferred by curator [TRRUST]; PMID 29087512, 14982938
- Acp5 (acid phosphatase 5, tartrate resistant): inferred by curator [TRRUST]; PMID 11481336, 17105730, 14962802, 29087512
- Pax4 (paired box 4): inferred by curator [TRRUST]; PMID 23610061, 29087512
- Cdkn1a (cyclin dependent kinase inhibitor 1A): chromatin immunoprecipitation assay, inferred by curator [GTRD, TRRUST]; PMID 27924024, 29087512, 15716956
- Slc45a2 (solute carrier family 45, member 2): inferred by curator [TRRUST]; PMID 29087512, 12128226
- Ctsk (cathepsin K): inferred by curator [TRRUST]; PMID 17105730, 29087512
- Cd40 (CD40 antigen): inferred by curator [TRRUST]; PMID 14962802, 29087512
- Pax6 (paired box 6): inferred by curator [TRRUST]; PMID 23610061, 15166150, 29087512
- Dcstamp (dendrocyte expressed seven transmembrane protein): inferred by curator [TRRUST]; PMID 29087512, 23980096
